heart capillary growth
Rattus norvegicus, Gene Ontology annotations

The increase in heart capillaries that accompanies physiological hypertrophy of cardiac muscle.

Identifier: GO:0003248
Parent terms: is a developmental growth; part of heart growth; part of coronary vasculature development
Aspect: biological process
Evidence codes: ISO sequence orthology

Genes annotated directly (1):
- Abcg2 (ATP binding cassette subfamily G member 2): acts upstream of or within, ISO
